Oral Mucositis
Homo sapiens, Harmonizome dataset DisGeNET Gene-Disease Associations

Link: https://www.disgenet.org/browser/0/1/0/C1568868
Set type: disease
Association: gene-disease associations curated from genetic association studies
Measurement: genetic association by data aggregation from genome-wide association and other genetic association studies

Genes (55):
- GRHL3 (grainyhead like transcription factor 3)
- FGF7 (fibroblast growth factor 7)
- NARS1 (asparaginyl-tRNA synthetase 1)
- MTOR (mechanistic target of rapamycin kinase)
- IL17A (interleukin 17A)
- IKBKB (inhibitor of nuclear factor kappa B kinase subunit beta)
- GSK3B (glycogen synthase kinase 3 beta)
- TYMS (thymidylate synthetase)
- DMRTA1 (DMRT like family A1)
- XRCC1 (X-ray repair cross complementing 1)
- EPO (erythropoietin)
- PECAM1 (platelet and endothelial cell adhesion molecule 1)
- CCND1 (cyclin D1)
- LOC105371045
- SPNS1 (SPNS lysolipid transporter 1, lysophospholipid)
- RAD51 (RAD51 recombinase)
- CSF3 (colony stimulating factor 3)
- MTHFR (methylenetetrahydrofolate reductase)
- FGF2 (fibroblast growth factor 2)
- EGF (epidermal growth factor)
- CSF2 (colony stimulating factor 2)
- CXCL8 (C-X-C motif chemokine ligand 8)
- DPYD (dihydropyrimidine dehydrogenase)
- SIRT1 (sirtuin 1)
- XRCC5 (X-ray repair cross complementing 5)
- ALB (albumin)
- TGFB1 (transforming growth factor beta 1)
- ABCB1 (ATP binding cassette subfamily B member 1)
- IFNA2 (interferon alpha 2)
- RRM1 (ribonucleotide reductase catalytic subunit M1)
- FBXO3 (F-box protein 3)
- H2AX (H2A.X variant histone)
- IL1A (interleukin 1 alpha)
- TNFRSF1A (TNF receptor superfamily member 1A)
- AGT (angiotensinogen)
- TNF (tumor necrosis factor)
- NBN (nibrin)
- MTX1 (metaxin 1)
- IL1B (interleukin 1 beta)
- TBC1D9 (TBC1 domain family member 9)
- HMGB1 (high mobility group box 1)
- CXCR2 (C-X-C motif chemokine receptor 2)
- APEH (acylaminoacyl-peptide hydrolase)
- CNOT4 (CCR4-NOT transcription complex subunit 4)
- XRCC3 (X-ray repair cross complementing 3)
- ABCC2 (ATP binding cassette subfamily C member 2)
- TFF3 (trefoil factor 3)
- SMAD7 (SMAD family member 7)
- LGR5 (leucine rich repeat containing G protein-coupled receptor 5)
- SCT (secretin)
- GHRL (ghrelin and obestatin prepropeptide)
- ESR1 (estrogen receptor 1)
- CYP2B6 (cytochrome P450 family 2 subfamily B member 6)
- XRCC6 (X-ray repair cross complementing 6)
- PPARG (peroxisome proliferator activated receptor gamma)
